abducens nerve formation
Gallus gallus, Gene Ontology annotations

The process that gives rise to the abducens nerve. This process pertains to the initial formation of a structure from unspecified parts. The motor function of the abducens nerve is to contract the lateral rectus which results in abduction of the eye.

Identifier: GO:0021599
Parent terms: is a cranial nerve formation; part of abducens nerve morphogenesis
Aspect: biological process
Evidence codes: IEA electronic annotation

Genes annotated directly (1):
- HOXA1 (homeobox A1): involved in, IEA
